GDP-fucose transmembrane transporter activity
Homo sapiens, Gene Ontology annotations

Enables the transfer of a GDP-fucose from one side of a membrane to the other. GDP-fucose is a substance composed of fucose in glycosidic linkage with guanosine diphosphate.

Identifier: GO:0005457
Parent terms: is a purine nucleotide-sugar transmembrane transporter activity
Aspect: molecular function
Evidence codes: EXP inferred from experiment; IBA biological aspect of ancestor; IDA direct assay; IEA electronic annotation; TAS traceable author statement

Genes annotated directly (1):
- SLC35C1 (solute carrier family 35 member C1): enables, EXP PMID:27738779; IDA PMID:27738779; TAS; IBA; 1 more
